Organism: Homo sapiens
Source: Enrichr library Rummagene signatures
Set type: gene sets mined from supplementary tables of open-access papers
Resource: https://rummagene.com/

Labelled down (1528):
SLC25A13, FUS, MRPS27, MARK2, TFRC, TMEM167A, WDR33, RBM25, POLDIP3, ACTN4, MRPS23, GGCX, ELOB, UGT8, PPP1CA, ZNF787, TMEM177, HADHA, PAF1, TMEM256, ZBTB7A, PGAM5, BCOR, CPM, RPS29,
PARL, UTP20, RPL30, STEEP1, RPS27, HSPB1, TAF15, ARHGEF39, MCTP2, RECQL4, GPATCH8, UBAP2L, NOA1, HNRNPA3, ATXN2L, YLPM1, ATP5PB, DHX30, CYB5R3, TIMM9, TAF2, GOSR1, PGRMC2, LSM14A, AGK,
CAAP1, RRS1, RPL28, NPM1, NUP35, TRMT112, RBM26, GPD2, RPL27, STRBP, CEBPZ, RRP36, ABCF1, SNRPD2, MYO1B, ZFPL1, LSM5, ALG1, RTCB, UBAP2, GNAI3, RPL6, DNAJA3, VIRMA, REEP3,
SEC61G, SRP14, SENP2, USP36, ATP5PO, FCF1, MBD2, FOCAD, RPS7, RABL3, PREB, LONP1, DERL1, DST, TIMM50, SLC5A6, MRPS28, SSR3, SDHA, NXF1, RPS11, MTA2, GALNT2, RNF2, PDS5A,
NOC4L, SLC35B2, MRM3, VTN, PRPF38B, MTA3, P4HB, FIZ1, SLC67A1, DHRS7B, MGAT2, EXOG, SNIP1, PELO, TMEM97, RCN1, DNAJC10, ZNF276, FIP1L1, PELP1, MYL6B, ZBTB9, PUM3, TOMM70, HIGD2B,
CCDC137, FANCI, GTPBP4, HSPA9, PKP2, GNL3, GHITM, REEP6, DNAJC15, CPSF1, UTP3, PIGT, MGST1, CSE1L, BSG, UTP18, KPNA3, FLOT2, NDUFAF6, GTPBP2, NUDT21, RAE1, TMEM14B, NCBP2AS2, CDK12,
TMEM115, BCLAF1, ABCB7, SF3B4, FXR2, FTSJ3, MGST3, EIF3G, MRPL40, LETM1, TSR1, NSUN5P2, B4GALT7, ESCO2, NXT2, MCU, MTPAP, HSPA5, CLPTM1, WDR24, NDUFA8, SFT2D3, ZNF24, PIGK, MKKS,
SMIM20, PRMT1, PLS1, VIM, NTHL1, EBP, DYNC1H1, POLR1D, TAF9, SLC35E1, TUBB6, RPL23, CPEB4, RBMX2, PWP1, TSLIG3B, RBM14, ICAM1, CYC1, HACD1, FLOT1, CMSS1, SLC43A3, RAB34, GAPDH,
RPS24, ADCK1, POLR2B, MRPL48, DGCR8, CLINT1, CLK4, SELENOS, BRD7, GOLM1, MRPS7, PEX11B, GEMIN4, MATR3, SF3B5, DDX41, COX5A, PPP1R10, TFAP2A, SLC25A1, B3GAT3, LYAR, MBOAT7, CD70, FASTKD4,
BRD4, COPA, TAF5, RFC3, RPF2, SEH1L, NOP10, RMND1, UTP15, KNOP1, HNRNPUL1, ACSL3, ATP5PD, MTREX, LPGAT1, SNRPF, SMARCB1, GLE1, SAP30BP, TRIM28, TMEM201, LARP7, UQCRQ, ACTR1A, NOL7,
CLTC, EIF3L, SEMA3B, LSM2, SPTBN2, DDX24, RPS15A, RPL19, PEX16, RUVBL1, UXS1, EIF2B4, GAR1, NOP53, PRPF3, POLRMT, MKI67, MBD4, AKAP17A, SENP1, LSM12, CBX8, SLC25A17, PTDSS1, HNRNPCL2,
DAXX, VEZF1, CCNL1, ARL6IP1, VWA8, YY1, ADCK5, SLC30A9, ALYREF, AUP1, SUB1, MYH14, PHGDH, CFL1, ACTG1, MRPL15, TMCO1, MRPL22, MPV17, CLTB, TUBB4B, PSPC1, CTR9, ZNF8, FLNB,
NUAK2, RNF111, CD55, SLC25A5, COPE, THOC2, TAF4, ELOC, SCAF11, ARID1B, CHPF2, GNG12, DDX18, ZFR, ATP6V0A1, CSTF3, PRRC2C, TWNK, ZMPSTE24, MYO18A, KCTD10, BUD13, DOCK7, DNAJC19, TFB2M,
CLK1, UBE2G2, PSIP1, AGPAT5, ATP1B1, MRPS9, SRP9, ACTR3, OXA1L, RRP8, KIAA2013, HSP90AA1, PISD, SCCPDH, ZCCHC17, CLPX, HDAC2, XPO5, SF1, IQSEC1, XRN2, RPL7, DDX20, HEXIM1, TMEM223,
NUS1, DHCR24, XXYLT1, DHX15, DSP, COPB2, JPH1, DNAJC25, PGS1, YIF1B, RPS28, GOLIM4, ERAL1, BAZ1B, THRAP3, DCAF13, PHLDB2, DPM1, PIGO, PLCD3, SQSTM1, ACIN1, HNRNPR, TSPO, CERS2,
POGZ, TRIM27, PKM, POLDIP2, AP2S1, KHDRBS1, AGPS, EMD, GPX8, RIF1, MYO5C, RBM28, DDX1, ARHGEF2, PFKP, CIRBP, SLC27A2, MPHOSPH10, NUP205, NUP153, PON2, TYK2, RPL36, EIF3A, SLC38A2,
YWHAZ, GNL2, RRP1, IK, PLS3, TRIP12, SVIL, SSR1, CD2BP2, PNKD, TNFAIP1, RBM14-RBM4, DKC1, RPL5, SF3B6, ABT1, FAF2, E4F1, TIMM17A, RIOX1, SRRM1, HNRNPD, CAV1, GATAD2A, MOGS,
YBX3, RPL24, DHRS4L2, MPHOSPH8, PRR3, LARP4, NUSAP1, COX15, DHX33, JUP, NACA, KIF22, DDX55, SLC30A1, RAN, CHP1, RPS15, PRPF31, AHNAK, REEP5, SF3B2, KPNB1, KIF18B, UCHL5, ZC3H15,
MYO19, EPHX1, H1-5, EIF3I, TOMM20, NSUN2, FKBP8, HEXIM2, PABPC4, CISD2, MRM1, VAPA, NDC1, VGLL3, LMNB2, ZNF593, SF3B3, BCCIP, NFXL1, MFN2, CANT1, PPP1R12A, GOLGB1, PTRH2, CWC25,
ZNF512B, SOAT1, IER3IP1, CCNK, DCAF7, SYNCRIP, RAB1C, SLC25A22, TPM4, PIK3C2A, ATAD3B, ZNF629, CHCHD3, RPS6, NOP16, PRRC2A, MYL12B, MCM3, ZNF668, GNB2, CCDC124, RPL29, MUS81, PCBP2, HSP90AB1,
AFF4, OCIAD1, NDUFA5, HNRNPF, GALNT6, G3BP1, SLC35A2, YES1, DHX9, FAR1, GPRC5A, ALG1L2, SLC30A7, MICU2, NIFK, PLEC, CCDC51, MYBBP1A, RSRC2, ABCG2, LSG1, GNB1, RPS4X, FLII, PSMA4,
CCNT1, RAB13, AIMP1, NR4A3, EBNA1BP2, CPS1, MRPL4, TOP2B, U2SURP, COMT, SNW1, AP2B1, PTPRF, CD59, RPL37A, REEP4, RPS18, TMOD3, PQBP1, EEIG2, GATAD2B, CPSF6, CPSF2, SEC11A, GALNT1,
TAF6, NOP9, AFG3L2, TMED10, DIPK2A, UQCRHL, RANBP2, HNRNPAB, SRSF8, SNRPA, TMEM106B, CD9, ILF3, MYL12A, TAF10, DDX10, MTCL1, HSPD1, CCDC127, AGPAT2, C4BPA, TMEM33, ITPR1, JUNB, BZW2,
HADHB, ATP5F1B, LAS1L, NFKBIL1, ZNF316, SPATS2, TUBA1C, PNPLA6, EIF3F, TIMMDC1, TMPO, RPL22L1, ABCD1, RACK1, YIF1A, AGPAT1, RNPS1, GCN1, TMEM126B, ATP5F1A, RPL23A, PLGRKT, YTHDC1, INO80C, THEM6,
ATP6V0D1, BCAP31, VDAC3, KLF13, PALM2AKAP2, BUD23, LIMA1, NKRF, SPECC1, FOXRED1, EGFR, ARPC5L, SPTBN1, COX6C, CSTF2, SLC39A7, CD44, RPLP1, H1-0, SEMG2, CCT3, TFAM, MYO6, LEMD2, ATP1B3,
ENDOD1, ACTR5, SNRNP70, BLM, RPUSD4, GATA6, SCO1, DNAAF5, NDUFA13, ZNF281, MRPS34, FAM162A, RFC1, MISP, NHP2, PPP1R18, GLT8D2, DDX6, ACTB, SLC25A35, SNRPD3, SFPQ, GLCCI1, RDH10, GART,
RSBN1, SLC25A4, WDR3, RRP1B, SLC25A12, RRP7BP, PRPF19, CHD2, COXFA4, CYBA, EIF3D, SDCBP, ORMDL1, AP2M1, CYB5B, KIF18A, CDC73, BMS1, TAP1, FAM76B, MARVELD1, NDUFS2, PIGS, MEPCE, RRP7A,
BST2, DDX27, YIPF4, PDE3A, FADS1, RPS9, DNAJC30, DHRS4L1, SRSF2, EIF4A3, ZNF652, RHOF, PRMT3, XPO1, DRG1, DHCR7, ZC3H4, EPRS1, USP30, MRPL16, RPLP2, LMNA, TMED9, ZIC2, SUPT16H,
TECR, HSD17B10, ABHD12, EEF1G, DNAJC9, METTL17, EIF4G1, BCAS2, CAPZA2, DNAJC11, HNRNPM, LCLAT1, SFXN4, CCDC86, RPS16, HEATR1, GSN, YME1L1, TMEM165, CHCHD6, NDUFB5, MIEF1, MRPL24, ARPC3, RPL27A,
CHTOP, LSM3, LRRFIP2, MRPL23, JAGN1, ROMO1, TAF1L, MAZ, LIMCH1, DMAC2, UTP14C, COX5B, RMDN3, NCAPD2, TIMM17B, EED, SF3A3, MT-CO2, GNL3L, LSM4, EXD2, BRIX1, SPCS3, NDUFB6, DCAF12,
NCOA5, LETMD1, TSLIG3A, YIPF3, ASPH, ZNF768, LUC7L3, QPCTL, UPF1, HNRNPA2B1, MAN2A1, CALU, DUSP11, PICALM, IPO8, MTARC1, KRT2, RPS27L, MPV17L, LAMTOR1, GBF1, RANGAP1, DHRS4, DDX31, TEX10,
HACD3, HTRA2, MAGT1, GLT8D1, ZC3HAV1, SRP68, PSMD3, MPV17L2, GATA2, RUVBL2, TRMT10C, ZNF646, RBM33, NFX1, WBP11, SRSF11, SMARCC2, H1-10, SRPRA, VDAC1, RPL38, DDX50, TUBB, DNAJA2, SYNPO,
RBBP6, TRMT1L, CCT7, TIMM44, SGPL1, PPHLN1, ECT2, SNRNP48, IARS1, NDUFA9, LUC7L2, RAB1B, DIMT1, EEF1D, EFHD2, BIRC8, BTF3, RCL1, ZNF48, UTP23, SLC39A10, GPATCH4, QSOX2, STOM, SLC39A6,
ZNF638, RPL35A, SAMM50, RPL4, RHOT2, NSA2, ALDH3A2, CPSF7, PARP1, HSPA8, MTARC2, U2AF1, LMO7, RPS13, POM121B, STT3A, CHERP, RPL18, DHX8, DDX21, FAM20B, WDR46, OMA1, ATP1A1, UQCR10,
SLC3A2, MTOR, TMTC3, SLC25A40, ARPC5, SRSF3, PPP1CB, FAM120C, ARGLU1, YIPF5, UFL1, RBM17, SMPD4, CCDC59, SPATS2L, DHRS3, ECHS1, UST, PSMA5, KPNA2, ERGIC1, SLC35F2, ATP5MK, GALNT7, ERG28,
ABCB6, SERBP1, MAP7, MRPL41, TIMM29, MTX2, THAP11, FAM3C, EWSR1, DDX46, TRMT2A, TFIP11, RTRAF, DNAJA1, U2AF2, SIRT7, PHF3, SEMG1, RPL37AP8, MRPL17, ABHD16A, HAX1, ISG20L2, RBM15, VARS1,
MRPL55, MRPL50, COMTD1, ELOVL5, CNOT1, PHC3, DIABLO, GLYR1, TCOF1, MYO1C, DNAJC25-GNG10, RPS5, GNAI2, RPS25, NUCLEOLIN, RP9, TMA16, YWHAE, FBL, SRPRB, PHF10, EME1, AVEN, BMP2K, LAMA5,
ATAD1, PLRG1, ADAM10, FLYWCH1, PRSS23, NFRKB, TAF1, FUBP3, CTTN, ERMP1, TMEM214, FLNA, PPP1CC, RBM6, TM9SF4, COX20, TIMM10, PDCD4, RPSA2, G3BP2, NOL9, CHD8, PSMB3, KDELR1, SRSF10,
BASP1, DIDO1, EEF2, FBXL6, ERLIN2, CACTIN, MORF4L2, PRKDC, HS2ST1, MARK1, RAI14, UTP14A, HMOX2, PABPN1, PRSS56, SEC16A, TMEM14C, SMARCC1, UNC50, RPL21, TTI1, CEPT1, RSBN1L, INTS6, KLF16,
RPN1, RBMX, MRPL47, ZNF740, GNB4, SART1, NAP1L1, LACTB, IKBIP, MRPS35, RBBP4, SEC61A1, VANGL1, PRPF40A, RPL12, SRSF7, RBBP7, FADS3, DBN1, TM9SF3, BCKDK, UQCC6, HPSE, ZNF148, ADAR,
GLCE, SRSF5, CCDC47, SETD1B, ODF2, DPY19L1, SKIC8, GTF2I, MAGED2, MAN1B1, LPCAT1, SNU13, MARK3, ELOA, TPM1, SMU1, CTCF, NOL12, ERH, NOP58, RPL32, PTRH1, RPL8, DDRGK1, SMARCA5,
RPS12, ABCD3, CCN1, TUFM, SPCS1, ACTR2, ATP2A2, DDB1, RRBP1, SCAF1, PCGF2, RPS2, UQCRH, H3C15, MRPS10, APOOL, NOP14, HNRNPL, SEC61B, SP2, CLCC1, EXTL2, LENG8, OSBPL3, MICU1,
SLC16A1, WAC, MYO5B, OGFOD3, SAP18, MIOS, CAPZB, CAVIN1, SNRNP200, TENT4B, IMP4, API5, RBM39, RRP15, POLR2A, PRPF4, CSNK1G3, LMF2, HNRNPA0, DHRS13, NDUFB10, ZNF444, SIGMAR1, CANX, WDR12,
TRA2B, COIL, SCD, MACROH2A1, LMAN2, MYL6, S100A10, CDC6, MPRIP, CPSF4, SDHB, PIP5K1A, SLC2A1, NAA11, LUC7L, STON2, FASN, CLK3, ACTR8, DLG5, NDUFS7, PAK1IP1, TMEM43, OTULINL, MYH10,
TOP1, RPS21, KTN1, GOLT1B, TPR, KRAS, ABLIM1, CHD4, SCAMP3, SLC25A32, PPP1R9A, NONO, EPPK1, CCT4, SKP1, RPL34, ACTL6A, SLTM, DHDDS, RER1, AGPAT3, MGST2, UBTF, ITPRID2, BYSL,
RAB11FIP5, NUFIP2, KATNA1, TMOD1, CPSF3, DDX17, B4GALT1, MTDH, ELOVL1, IMMT, NDUFB3, SFXN3, MRPL3, PPP1R9B, NXT1, PACSIN3, CBX4, CAPRIN1, DYRK1A, SCARB1, PHF14, NAT10, ERLIN1, SLC1A3, MSN,
RPL15, RHBDD2, DDX52, ARL6IP5, PHB2, AKAP8L, SNRNP27, HNRNPCL1, CPT1A, SSRP1, TIMM10B, RPL18A, TOX4, ZGPAT, PRPF8, PLEKHG3, RCN2, MPDU1, FAM53C, TXNL4A, DDX42, ZKSCAN3, SRP72, TLCD1, STOML2,
TRA2A, XIAP, PDCD11, PTPMT1, NOP2, SLC33A2, RPL3, MRTO4, NDUFS3, RAVER1, LRCH1, HIGD2A, PPIL4, TAMM41, SEC63, ZW10, ZKSCAN4, APOO, CAD, PNN, AKAP17BP, FUBP1, HNRNPDL, MED19, PRPF38A,
ZNF326, TAF8, PBXIP1, RBM3, VPS72, SMARCE1, BANF1, DDX23, PEX1, ARPC2, MLLT1, BBX, TRAM1, FAU, AURKB, HDAC1, SNRPD1, BAG1, CHD1, ITPR3, CCT2, H1-2, NSUN5, CKAP4, SNRPE,
PXMP2, RBM15B, TMEM109, USP7, SLX9, RPSA, PCBP1, ARPC1B, DDX47, TENT4A, RING1, SYMPK, SLC25A15, SLC16A3, CCNL2, TOMM22, FXR1, TOE1, KPNA1, FAM3A, ESYT1, MYO1E, GNAS, ZCCHC8, TAP2,
PPIG, RBM27, NUFIP1, SFSWAP, RPL7L1, EFTUD2, SLC35F6, TRIQK, SAFB, CCNT2, HMG20A, CENATAC, VDAC2, SLC27A4, PPIB, ERCC6, ZNF687, ZFC3H1, TMEM14EP, AFF1, ZNF408, SAMD1, RPS19, INO80, LPCAT3,
UTP11, MTFP1, DDX5, PPM1L, PHLDA1, PHF6, SURF4, SLC25A24, PES1, UNC93B1, H3C13, SUGP2, CEP170, RAP1A, PATZ1, NDUFS1, NOP56, CHD3, MCAT, KLF4, ACTC1, YIPF6, TFG, DDOST, GDPD3,
RFC5, KLF3, RPS17, LBR, DDX56, NUP98, RNF169, KDELR2, DDX54, SLC25A11, SLC25A3, ACTN1, PEX3, POMGNT2, RPL9, TUBA1A, HSP90AA4P, GOLM2, PRP4K, EEF1B2, ZNF146, RNGTT, RPL31, HNRNPH1, SLC39A14,
DAB2, ATAD3C, DSG2, COPB1, IMP3, CISD1, CORO1C, SF3A1, PEG10, KCTD13, VKORC1L1, AXIN1, PTGES, RARS1, PUF60, YWHAQ, RPP30, LSM8, NUP93, SNRNP40, WDR82, SRP54, MPC2, NUP62, CDIPT,
ZNF239, CFAP20, SEC22B, ALG12, ZSCAN29, NIPBL, SLC25A19, KLF10, HP1BP3, MRPL46, LRRC59, PKP3, TNPO1, COQ2, PSMB1, TXN, RPL14, TBL2, GPAT4, SUN2, RPL13, AFAP1, HNRNPCL4, MTCH2, TMEM126A,
SRRM2, SFXN1, NDUFA11, SON, GDF15, FAM120A, RPS19BP1, MAGOHB, KRR1, CLPTM1L, VCP, ZNF622, EI24, NOC2L, ALDH18A1, YBX1, TIMM21, TUBA1B, UQCC5, CDC5L, ICMT, KIF14, RAB5C, VAPB, USP39,
IPO5, DHODH, DROSHA, RPS3, MPG, ARL6IP4, EPB41L5, TOP2A, PDIA3, RPS3A, COA3, WDR5, CDK13, RPS14, CLK2, WDR59, RPS8, GPX1, SF3B1, SEC62, PSMC3, RPN2, PRKAR2A, DNAJC14, TMEM41B,
NHSL3, KRT18, WDR6, RSL1D1, CLPP, HSP90AB3P, TELO2, LMNB1, POP1, RPL11, RPL7A, CBX3, SEC22A, ACBD5, RPL22, MFAP1, C1QBP, TASOR, BAG2, SNRPA1, SPOUT1, CDK9, EIF4A1, CAPZA1, POM121C,
HSD17B12, BRI3BP, SLC7A5, LSM10, SUN1, PPIA, TMEM41A, PHC2, HACD2, TFB1M, NT5DC2, KIAA1671, FGF2, ATXN2, ST3GAL4, NUMA1, LUZP1, RPS20, RALA, ATP5F1C, NUP210, FMR1, TUBA4A, MTCH1, XPO7,
PIMREG, SNRPC, NOM1, HIGD1A, ATAD3A, AP2A1, IQGAP1, NOL6, LAMB3, PRPF6, PLD1, MEST, LSM14B, H3C14, HABP4, SEC13, POM121, COX4I1, PHB1, HNRNPC, PCID2, AATF, DAP3, TMEM14DP, AIFM1,
RRP12, INF2, SFT2D2, MCM7, FANCD2, ILF2, MAP7D1, SSR4, ZNF277, HNRNPU, RPL10A, MYH9, MTFR1, RPRD2, LRPPRC, DDX28, SAFB2, RPS23, SMARCA4, EIF6, NUP50, SPTAN1, LARP1, NEXN, CLTA,
SF3A2, EIF3B, HNRNPK

Gene list: PMC7810383-abc8590 Table S6.xlsx-pull-down XIAPLinkervsXIAPBIR1-Unnamed 2
Study: PMC7810383
